Disease: Increased red cell osmotic fragility
Species: Homo sapiens
Database: DisGeNET, all sources
UMLS: C1849478
Class: Finding

Score 0.1 to 0.3 (9):
- ANK1 (ankyrin 1)
- EPB41 (erythrocyte membrane protein band 4.1)
- EPB42 (erythrocyte membrane protein band 4.2)
- GYPC (glycophorin C (Gerbich blood group))
- PKLR (pyruvate kinase L/R)
- RHAG (Rh associated glycoprotein)
- SLC4A1 (solute carrier family 4 member 1 (Diego blood group))
- SPTA1 (spectrin alpha, erythrocytic 1)
- SPTB (spectrin beta, erythrocytic)
